Organism: Homo sapiens
Source: Gene Ontology annotations
Aspect: biological process
Evidence codes: IDA direct assay; IEA electronic annotation; IMP mutant phenotype; ISS sequence or structural similarity

Genes annotated directly (3):
- APELA: involved in, IDA PMID:25639753; IMP PMID:28137936; IEA; ISS
- APLN (apelin): involved in, IDA PMID:11359874; IDA PMID:22810587; IMP PMID:28137936; IDA PMID:38428423; 1 more
- APLNR: involved in, IDA PMID:22810587; IDA PMID:38428423; ISS; IEA

GO term: apelin receptor signaling pathway
A G protein-coupled receptor signaling pathway initiated by apelin binding to its receptor on the surface of a target cell, and ending with the regulation of a downstream cellular process.
Identifier: GO:0060183
Synonyms: apelin receptor signalling pathway
Parent terms: is a G protein-coupled receptor signaling pathway
